# Ciliated epithelial cell

Organism: Homo sapiens
Source: miEAA, Published cell specific mature

microRNAs (4):
- hsa-miR-184
- hsa-miR-891a-5p
- hsa-miR-335-3p
- hsa-miR-625-3p
